Organism: Mus musculus
Source: UniBind robust binding sites (part 4 of 5)
Method: ChIP-seq peaks with a well-placed motif match, within 1000 bases of a transcription start site; from most of the collection's experiments

Genes with a site, most supported first, continued:
Gm42690, Coq2, Zfp644, Gm28039, Cdc7, Gm26692, ENSMUSG00000105421, Ccdc18, Pcgf3, Fgfrl1, Golga3, ENSMUSG00000086247, Ankle2, ENSMUSG00000104970, Gm42596, A630023P12Rik, Sgsm1, 1700069L16Rik, Myo1h, Ankrd13a, 4930515G01Rik, Oasl1, Gm13822, Dynll1, ENSMUSG00000086368,
Prkab1, C330018A13Rik, Tesc, Gm42545, ENSMUSG00000093041, Gm10390, Trafd1, Gm42020, Aldh2, Gm42879, Atxn2, Anapc7, Atp2a2, ENSMUSG00000080836, 4932422M17Rik, Bcl7a, ENSMUSG00000087336, Il31, Vps37b, ENSMUSG00000106261, Gm43661, Tmed2, Nipsnap2, Gusb, Kctd7,
Sbds, Rcc1l, B230377A18Rik, Gm42885, Clip2, Gm42884, ENSMUSG00000106913, Nsun5, Rasa4, Lrwd1, Alkbh4, Cux1, 4933404O12Rik, Slc12a9, ENSMUSG00000029720, Fbxo24, Spacdr, Ppp1r35, Ap4m1, Mcm7, A430033K04Rik, Get4, Chlsn, Ints1, ENSMUSG00000107098,
Gm15411, N4bp2l1, Rpa3, Gm45062, Tes, Gm15473, Gm42852, Pax4, Ccdc136, ENSMUSG00000092956, 1700012C14Rik, Mkln1, Mkln1os, Gm13857, Agbl3, Cnot4, ENSMUSG00000080242, Trim24, Fmc1, Slc37a3, Mkrn1, Gm10244, Trbv18, Trbv24, Fam131b,
Gm44141, Rny3, Zfp282, Zfp862-ps, Gimap8, Gimap3, Gm7932, Igf2bp3, Fam221a, Gm6559, Cbx3, Hibadh, Gm24355, Nod1, Pyurf, Herc3, Tigd2, Gadd45a, Gm44208, Gm4761, Chmp3, ENSMUSG00000107406, Kdm3a, Vamp8, Tcf7l1,
Gm44433, Rtkn, Mthfd2, ENSMUSG00000040078, Pcyox1, Gm28720, H1f10, Gm5577, ENSMUSG00000106591, Rab7, Uroc1, Gm44123, Iqsec1, Nup210, Fgd5, Shq1, Mtmr14, Tada3, Arpc4, Jagn1, Creld1, Gm44199, Vhl, Pparg, Rpl32,
Snora7a, Gm44206, Tmcc1, Zfand4, Gm44317, Bcl2l13, Gm44148, C1ra, Gm29008, Usp5, Cdca3, P3h3, Ing4, Gm44597, Nop2, Iffo1, ENSMUSG00000030337, Gm43635, Cracr2a, Gm44371, Foxm1, Clec2d, Gm44182, Bcl2l14, Gucy2c,
Kcnj8, C2cd5, Bcat1, Tm7sf3, Leng9, Rdh13, Cox6b2, Gm44983, Rasl2-9, Zfp787, Gm45841, Gm45069, Zfp667, ENSMUSG00000109080, Zfp582, Zfp28, Zfp606, Ube2m, Ccdc9, Ap2s1, Fbxo46, Mir330, ENSMUSG00000097266, Clptm1, Lncob1,
Zfp112, Zfp109, Zfp93, Dedd2, ENSMUSG00000108523, Shkbp1, Prx, Ttc9b, Map3k10, Zfp780b, Psmc4, Eid2, Rps16, ENSMUSG00000077711, Gm44702, Map4k1, Eif3k, Mir1963, 2200002D01Rik, Zfp790, Zfp940, Gm26554, Gm26920, Zfp566, Zfp260,
Tbcb, Polr2i, Sdhaf1, Hspb6, Uba2, Pdcd2l, Gm12758, ENSMUSG00000086526, Kctd15, Faap24, Pdcd5, Zfp507, E130304I02Rik, AW146154, Gm20449, Zfp141, Zfp715, Klk9, Klk1b9, Gm44756, 1700028J19Rik, 2410002F23Rik, Gm28496, 1700008O03Rik, Fuz,
Irf3, Bcl2l12, Mir7055, Kash5, ENSMUSG00000109673, Mir7056, E2f8, Gm2788, Htatip2, Prmt3, Slc17a6, Cyfip1, Gabrb3, E030018B13Rik, Tm2d3, Lysmd4, 1700112J16Rik, Arrdc4, Mctp2, Gm44734, Slco3a1, Akap13, Pex11a, Wdr93, Unc45a,
Furin, Hdgfl3, Mex3b, ENSMUSG00000109383, ENSMUSG00000108861, Arnt2, 2610206C17Rik, Hikeshi, Gm45223, Gm45222, Usp35, Kctd21, Tsku, ENSMUSG00000055446, Emsy, Wnt11, Gm15635, Slco2b1, Neu3, Xrra1, Spcs2, ENSMUSG00000109002, Gm44571, Ucp2, Inppl1,
Gm45319, Rnf121, Or52b3, Trim12c, Smpd1, Arfip2, ENSMUSG00000089847, Gm45799, Gm22372, Lmo1, Trim66, Mical2, ENSMUSG00000085945, Bmal1, Calcb, Rexo5, Eri2, Mosmo, ENSMUSG00000097343, Tnrc6a, Kdm8, Rabep2, Apobr, Mapk3, Fimp1,
Zfp689, B130055M24Rik, Kat8, Ate1, Hmx2, Oat, Zranb1, Mki67, Mgmt, 9430038I01Rik, Bet1l, Ric8a, Gm45785, Pkp3, Pidd1, Chid1, Muc5b, Ctsd, Lsp1, Kcnq1, Mrgpre, ENSMUSG00000085745, Mcoln1, Gm44776, Fcor,
Gm39121, Ccl25, Elavl1, ENSMUSG00000109291, Slc9d1, Dcun1d2, ENSMUSG00000107742, Agpat5, Kat6a, Tacc1, Gm45371, Gm45267, Pofut3, Eri1, Prag1, Tusc3, Micu3, Mir7666, 2810404M03Rik, AY512931, Fbxo8, Cep44, Hmgb2, Marchf1, Gm25661,
Lpar2, Arrdc2, Dda1, Zfp882, Eps15l1, Gm45779, ENSMUSG00000093276, Mcm5, Mmaa, ENSMUSG00000097174, Gab1, ENSMUSG00000109587, Il15, Gm37352, Zswim4, Rad23a, Gcdh, ENSMUSG00000003812, Rtbdn, Tnpo2, Wdr83, Wdr83os, Neto2, Mir8109, Gm45497,
Nkd1, Gm6658, Mt3, Nup93, ENSMUSG00000110710, Cpne2, Psme3ip1, Rspry1, Pllp, Setd6, Got2, B3gnt9, E2f4, Atp6v0d1, ENSMUSG00000104168, Enkd1, 4933405L10Rik, Lcat, Tango6, ENSMUSG00000090039, Fcsk, Wdr59, Adat1, Vat1l, Cmc2,
Cenpn, Atmin, Bco1, Sdr42e1, Mphosph6, ENSMUSG00000074065, Osgin1, Mbtps1, Hsdl1, Klhl36, Fbxo31, Banp, Gm27011, Cyba, A530010L16Rik, Rpl13, Vps9d1, Zfp276, 2310022B05Rik, Arv1, Ttc13, Tarbp1, Gm26759, Gm26397, Gm45746,
Zfp1006, Gm10719, Kbtbd3, Aasdhppt, Msantd4, Cwc15, Kdm4d, Smco4, Zfp426, Gm50491, Dnmt1, Icam5, Gm47079, Ccdc159, Tmem205, Zfp653, Gm16845, Gm49318, Acp5, 1810064F22Rik, Ets1, Srpra, Foxred1, Cdon, Gm27219,
Slc37a2, Gm48081, ENSMUSG00000111504, Gm48814, ENSMUSG00000111511, ENSMUSG00000086360, ENSMUSG00000111167, A030010E16Rik, Gm47255, ENSMUSG00000110972, Vps11, Pcsk7, Rnf214, Zw10, ENSMUSG00000105991, ENSMUSG00000110916, Pts, Gm47077, Dlat, Poglut3, Idh3a, Chrna5, Scaper, Gm7435, Hmg20a,
Gm26868, Imp3, Snupn, Commd4, Prmt2ip, Scamp2, Cplx3, Ccdc33, Stoml1, Loxl1, Nptn, Hcn4, Gm47271, ENSMUSG00000052143, Tle3, ENSMUSG00000074256, Paqr5, ENSMUSG00000111232, Cln6, Aagab, Iqch, Gm2553, Dis3l, Oaz2, Gm16073,
Trip4, Csnk1g1, Rora, Mir3109, Ccnb2, Mindy2, Aqp9, Tcf12, Gm38111, Nedd4, Pigb, Pigbos1, Arpp19, Leo1, Lysmd2, Mto1, Gm17324, Gm47430, Gm2109, Dop1a, Cyb5r4, Snx14, Zfp949, 9430037G07Rik, Gm10634,
Mthfsl, Plscr4, Dipk2a, Tfdp2, ENSMUSG00000056418, Pxylp1, Mrps22, Armc8, Gm47416, Rab6b, Cdv3, ENSMUSG00000085168, Gm28548, Wdr82, Ppm1m, Poc1a, Tex264, Dock3, ENSMUSG00000092963, Tusc2, Hyal3, Rbm6, Traip, Rnf123, Lamb2,
Usp19, Impdh2, Plxnb1, Cdc25a, ENSMUSG00000098956, Prss50, Lrrc2, Mlh1, Epm2aip1, Clasp2, Bcl2a1c, Trim71, Tgfbr2, Azi2, Gm33460, Acvr2b, Exog, 4930516B21Rik, Rpsa, Higd1a, ENSMUSG00000111079, Ano10, Gm26797, Zfp105, 2010315B03Rik,
Wdr45, Gm45208, Xk, Usp11, Gm5124, Akap17b, Slc25a5, Nkrf, Zbtb33, Thoc2, Enox2, Rap2c, Arhgap4, Flna, G6pdx, Vbp1, Cfap47, Arx, Pola1, Pdk3, Zfx, Eif2s3x, Eda, Pgk1, P2ry10,
Hmgn5, Tspan6, Gprasp2, 5730412P04Rik, Slc25a53, Mir3475, Fam120c, A230072E10Rik, Gm15161, Rragb, Nbdy, ENSMUSG00000109128, Sh3kbp1, Pdha1, Rbbp7, Zrsr2, Gemin8, Gm1720, Gm15246, Tcea1, Gm16041, Atp6v1h, Gm37275, Cops5, Eya1,
Gm7094, ENSMUSG00000099343, ENSMUSG00000102766, Sdhaf4, ENSMUSG00000102495, Fam135a, Gm37580, Lmbrd1, Prim2, 1700001G17Rik, Zfp451, Bend6, ENSMUSG00000101223, Arhgef4, Smim39, Fam168b, Gm33222, ENSMUSG00000104201, Hs6st1, ENSMUSG00000102202, Ankrd23, Cnga3, ENSMUSG00000102231, Lipt1, Rev1,
Gm16152, Chst10, Mir6349, Creg2, Gm16894, Il1rl2, Slc9a2, ENSMUSG00000099576, Nck2, Uxs1, Wdr75, Gm8326, Gm28151, Gm8357, 9330175M20Rik, ENSMUSG00000101702, Gm28323, Myo1b, Gm28177, Gm5976, Rftn2, ENSMUSG00000097649, Satb2, Maip1, Tyw5,
Aox4, Ppil3, Nif3l1, Tmem237, ENSMUSG00000097573, Ica1l, Carf, Cyp20a1, Gm11588, ENSMUSG00000100811, Map2, Lancl1, Gm28112, ENSMUSG00000099707, Gm28364, Tmbim1, Gm37931, Gm15841, Zfand2b, ENSMUSG00000099204, Glb1l, Stk16, Gm28294, Ptprn, Scg2,
Gm37886, Ap1s3, Wdfy1, Gm6189, Rhbdd1, ENSMUSG00000065055, Gm28942, Agfg1, ENSMUSG00000093782, Ccl20, Gm29519, Pid1, ENSMUSG00000094834, Cab39, Spata3, Psmd1, Nucleolin, ENSMUSG00000073627, Nmur1, Pde6d, Cops7b, Nppc, Chrnd, Gigyf2, Gm15370,
Gm29336, Arl4c, Sh3bp4, ENSMUSG00000088371, ENSMUSG00000101662, Cops8, Ramp1, Scly, Hes6, Per2, Gpc1, Mir149, Stk25, Gm28536, ENSMUSG00000101952, St8sia4, Gm53038, Pam, Rnf152, Gm17634, Gm37779, Zcchc2, Gm7160, Phlpp1, Gm20753,
ENSMUSG00000100247, Ralb, Epb41l5, Tmem177, ENSMUSG00000101386, Celrr, Ccdc93, Gpr39, Gm37510, Rab3gap1, ENSMUSG00000099760, Gm29599, Yod1, Gm28857, Mapkapk2, ENSMUSG00000089256, Srgap2, Fam72a, F730311O21Rik, Tmcc2, Lrrn2, Pik3c2b, Ppp1r15b, Gm26616, Gm37368,
Optc, Gm38140, Ppfia4, Cyb5r1, Kdm5b, Ube2t, Tmem9, Inava, Gm26781, Gm28556, ENSMUSG00000102822, Atp6v1g3, 2310009B15Rik, ENSMUSG00000099808, Glrx2, ENSMUSG00000077516, Pla2g4a, Ptgs2, Ptgs2os, Ptgs2os2, Tpr, Odr4, Hmcn1, Swt1, Trmt1l,
1700025G04Rik, Rgl1, Arpc5, Ncf2, Gm38009, Gm29282, Stx6, Lhx4, Gm37648, Tor3a, Cop1, Mrps14, Cacybp, 4933417C20Rik, Gm36975, Gm24988, Gm37729, Snord47, Gm50452, Gm25789, Snord80, ENSMUSG00000105780, Prdx6, Gm5049, Dnm3,
Vamp4, Gorab, Mettl18, Firrm, Gm37119, Sell, Ccdc181, Adcy10, Gm37559, Gm18407, Pou2f1, Gm26665, Gm7626, Pogk, Mir6347, Tmco1, ENSMUSG00000088246, Pbx1, ENSMUSG00000089838, Fcgr2b, Fcgr4, Tomm40l, Adamts4, B4galt3, Gm9765,
ENSMUSG00000088291, Dcaf8, Gm37145, Gm7804, Slamf9, Igsf9, Ifi208, Ifi207, Mndal, Gm15423, Gm37306, Desi2, Hnrnpu, Smyd3, Sccpdh, Ahctf1, ENSMUSG00000073486, ENSMUSG00000103636, ENSMUSG00000055676, Acbd3, Tmem63a, Ephx1, Gm37406, Gm5533, Degs1,
Fbxo28, Capn2, Capn8, Susd4, ENSMUSG00000094807, Aida, Brox, Dusp10, 1700056E22Rik, Rab3gap2, Gm9722, Gm26169, Rrp15, ENSMUSG00000097784, Gm38155, Cenpf, Prox1, Prox1os, Vash2, Ppp2r5a, Traf5, Gm26879, Rcor3, Irf6, 4930503O07Rik,
Zbtb2, Ipcef1, Ulbp1, Lrp11, ENSMUSG00000087350, Ginm1, B430219N15Rik, Zc3h12d, Gm30906, Rab32, Shprh, Epm2a, Ltv1, ENSMUSG00000112102, Reps1, Nhsl1, Perp, Slc35d3, Map7, ENSMUSG00000110967, Gm10825, Snora33, Gm23130, ENSMUSG00000080486, Gm40614,
Epb41l2, Gm47830, ENSMUSG00000112803, ENSMUSG00000088978, L3mbtl3, ENSMUSG00000111950, Themis, Gm47834, Hdac2, Marcks, Tube1, Fam229b, Traf3ip2, Slc60a2b, ENSMUSG00000097890, Slc60a2a, ENSMUSG00000038491, Ddo, Fig4, Mical1, Cep57l1, Foxo3, ENSMUSG00000111293, 9030612E09Rik, Sobp,
ENSMUSG00000110891, ENSMUSG00000098409, Grik2, Rps19-ps10, Nepn, Nus1, ENSMUSG00000112376, Msl3l2, Serinc1, Smpdl3a, LOC100504180, Gm23223, Gm53043, Spock2, Vsir, Unc5b, Lrrc20, Mir5108, Hk1, Hk1os, Vps26a, Kifbp, ENSMUSG00000105203, Slc25a16, ENSMUSG00000088674,
Pbld2, Sirt1, ENSMUSG00000112267, Gm49454, Rhobtb1, A930033H14Rik, ENSMUSG00000052426, Zwint, Gnaz, Gm46234, Gstt3, Gm20441, Smarcb1, Gm5134, Zfp280b, LOC139637955, Mcm3ap, Ybey, Lss, Slc19a1, Sumo3, Gm49325, Dnmt3l, Trappc10, ENSMUSG00000112623,
Gm37514, Gm47015, Polrmt, Prss57, Palm, Gm48495, Ptbp1, E130317F20Rik, Gm17134, Med16, ENSMUSG00000095023, Wdr18, Abca7, Polr2e, Ndufs7, Uqcr11, Tcf3, Btbd2, Sf3a2, Plekhj1, Oaz1, Tmprss9, Gng7, Map2k2, ENSMUSG00000085779,
Zfr2, Matk, Mrpl54, Pip5k1c, Tbxa2r, Hmg20b, Gna11, Tle6, Sirt6, Gm10778, Zfp873, Gm4924, 1700028I16Rik, Chst11, Gm40723, Nopchap1, Appl2, Nuak1, Gm47962, Ckap4, Mterf2, ENSMUSG00000112326, Pwp1, Hsp90b1, Ttc41,
ENSMUSG00000092686, Gm49358, ENSMUSG00000054027, 4930555G07Rik, Pah, Chpt1, Anks1b, Ikbip, Apaf1, Slc25a3, Tmpo, Elk3, Snrpf, 4933408J17Rik, Usp44, Tmcc3, Cep83, Cep83os, Gm48867, Ube2n, Nudt4, ENSMUSG00000112439, Gm33543, Gm8601, Gm48505,
Gm34574, ENSMUSG00000112544, ENSMUSG00000112082, Gm34983, Gm15666, Csrp2, Phlda1, Atxn7l3b, ENSMUSG00000097185, Thap2, Lgr5, Tspan8, Kcnmb4, ENSMUSG00000093404, Rab3ip, ENSMUSG00000112627, ENSMUSG00000112242, Cpsf6, Gm47899, ENSMUSG00000112711, 4933411E08Rik, ENSMUSG00000112470, Irak3, Llph, Wif1,
Gns, Tbk1, D930020B18Rik, Kics2, Rxylt1, Gm48875, Mir8104, Tafa2, 4930503E24Rik, Lrig3, Gm9111, Eef1akmt3, Slc26a10, Arhgef25, F420014N23Rik, Pip4k2c, Mbd6, ENSMUSG00000092593, Inhbe, Gm23819, R3hdm2, ENSMUSG00000086499, Hsd17b6, Apof, Cnpy2,
Slc39a5, ENSMUSG00000094650, Suox, Rab5b, Itga7, Tespa1, Gm31793, Patz1, Limk2, Selenom, Morc2a, Tug1, Pes1, Mtfp1, Hormad2, Gm11960, Gm11961, Nipsnap1, Thoc5, Gas2l1, Emid1, Kremen1, Gck, Gm11967, Ykt6,
Ogdh, Ppia, Gm11990, Spmip7, ENSMUSG00000073145, 1700042O10Rik, Sec61g, Plek, ENSMUSG00000096061, Tmem17, Zrsr1, Usp34, ENSMUSG00000087741, Gm12062, Gm12094, Psme4, Bod1, Gm12107, Snrnp25, Hbq1b, Npm1, Nudcd2, Hmmr, Ccnjl, Pwwp2a,
Ttc1, Adra1b, Nipal4, ENSMUSG00000085853, Havcr2, Gm16170, Scgb3a1, Mgat4b, Mir6919, Canx, Cby3, Zfp879, Zfp454, Clk4, Msantd5l, Col23a1, Trappc2b, Hspa4, Aff4, Gdf9, Shroom1, Gm74490, Il4, Slc22a5, Slc22a4,
Pdlim4, P4ha2, Gm12223, Csf2, Fnip1, Lyrm7, Slc36a1os, Glra1, Sh3bp5l, Zfp672, Gm12258, 2810021J22Rik, Zfp39, ENSMUSG00000086063, Btnl10, Rnf187, Trim17, H2ac25, Arf1, Snap47, Jmjd4, Zkscan17, 4933439C10Rik, Nlrp3, Cops3,
ENSMUSG00000098502, ENSMUSG00000098349, Gid4, Atpaf2, Natd1, ENSMUSG00000085748, Fbxw10, Arhgap44, Usp43, Gm12305, Ntn1, Ndel1, Arhgef15, Slc25a35, 9130213A22Rik, Aloxe3, Cntrob, Trappc1, Kcnab3os, Eif4a1, Chrnb1, Tmem102, Mir6924, Acap1, Cldn7,
Dvl2, Slc16a13, Bcl6b, Bacc1, Mink1, Scimp, Rabep1, Smim48, Gm23226, Aipl1, Txndc17, 4933427D14Rik, Ggt6, Mybbp1a, Spns3, ENSMUSG00000105756, Sgsm2, Mir132, Ovca2, Rtn4rl1, Prpf8, Doc2b, Liat1, Nxn, Timm22,
Ankrd13b, Git1, Rab34, Slc13a2, Poldip2, Vma12, ENSMUSG00000085941, Nf1, Rab11fip4os1, Rab11fip4os2, Mir193a, Adap2os, Rnf135, 5730455P16Rik, Gm11418, Gm17268, Slfn5os, Slfn9, Snord7, Ccl5, Ccl3, ENSMUSG00000081342, Gm37391, Mrm1, Appbp2,
Appbp2os, Brip1, Brip1os, Dhx40, Ypel2, Rad51c, Tex14, ENSMUSG00000099291, ENSMUSG00000104856, ENSMUSG00000098641, ENSMUSG00000104896, Mks1, Dynll2, Akap1, Mmd, Tom1l1, Utp18, Rsad1, Lrrc59, Xylt2, Gm11542, Pdk2, Dlx4, Dlx4os, Slc35b1,
Gm29477, Spop, Nxph3, Phb1, ENSMUSG00000085578, 4833417C18Rik, Hoxb5, Gm11537, Copz2, Mir152, Sp2, Gm11532, Tbx21, Gm11594, Arhgap23, Epop, Pcgf2, Psmb3, B230217C12Rik, Fbxo47, Gm11630, Stard3, 1700003D09Rik, Lrrc3c, Med24,
Cdc6, Krt23, Krt16, Gast, Hap1, Gm53036, Ghdc, Retreg3, Tubg1, Tubg2, Aarsd1, Ifi35, Tmem106a, Rdm1, ENSMUSG00000065767, Arl4d, ENSMUSG00000085594, Dusp3, Cfap97d1, Nags, Bloodlinc, Fam171a2, Itga2b, Dcakd, Nmt1,
Hexim2, Fmnl1, ENSMUSG00000085733, Wnt3, ENSMUSG00000106014, Itgb3, Efcab3, Mettl2, Tlk2, ENSMUSG00000099681, Dcaf7, Ftsj3, Psmc5, Gh, Ern1, Polg2, Smurf2, Bptf, Helz, ENSMUSG00000059706, ENSMUSG00000045065, Prkar1a, Kcnj16, Sox9, Slc39a11,
Cpsf4l, 1700092K14Rik, Gprc5c, Cd300lf, Fdxr, Fads6, Kctd2, Nup85, Slc25a19, Tsen54, Smim5, Erln, Unk, Unc13d, Mrpl38, Evpl, Rnf157, Cygb, Prcd, Gm11729, Tk1, ENSMUSG00000088119, C1qtnf1, Engase, Ccdc40,
Tbc1d16, Endov, A930037H05Rik, Nptx1, Gm11762, Tepsin, Ndufaf8, Bahcc1, Faap100, Slc25a10, ENSMUSG00000086929, Gcgr, ENSMUSG00000084983, Alyref, Anapc11, Sirt7, Mir6936, Cenpx, Lrrc45, Rac3, Fasn, Csnk1d, Gm11792, Ogfod3, Hexd,
Rab40b, Fn3krp, Cenpo, Ptrhd1, Pfn4, Fam228b, Fkbp1b, Wdcp, Atad2b, Rhob, 5033421B08Rik, ENSMUSG00000096940, 9530020I12Rik, Ddx1, Gm4804, Gm48607, Gm48605, E2f6, Rock2, Odc1, Gm48290, Gm49326, Gm9229, Gm48398, ENSMUSG00000069755,
3110053B16Rik, Mboat2, 2900060N12Rik, Gm47733, Rsad2, Rnaseh1, Eipr1, Gm25408, Slc26a4, Dus4l, Cog5, Gm33308, Nampt, Gm47961, ENSMUSG00000092931, F730043M19Rik, ENSMUSG00000105488, Gm48237, Tspan13, ENSMUSG00000113933, Dock4, Zfp277, Gm47012, Gm15901, Stxbp6,
Gm47431, ENSMUSG00000112412, ENSMUSG00000096214, Pnn, Gm527, Prpf39, Fancm, Gm47870, Gm47869, Lrr1, ENSMUSG00000099250, ENSMUSG00000105145, ENSMUSG00000105398, ENSMUSG00000020992, Gm3086, Nin, Pygl, F730035M05Rik, Tmx1, ENSMUSG00000114005, Frmd6, ENSMUSG00000113900, Actr10, Psma3, Dact1,
Lrrc9, Dhrs7l, Dhrs7, Gm33929, Gm48823, Rhoj, Sgpp1, ENSMUSG00000112096, Plekhg3, Mir5135, AI463170, Rab15, Plek2, Rdh11, Rad51b, ENSMUSG00000097729, Dcaf5, Med6, ENSMUSG00000102249, Dpf3, Rbm25, Gm3791, Gm47447, Zfp410, Gm47484,
Fam161b, Coq6, Ylpm1, Esrrb, ENSMUSG00000091942, Angel1, Irf2bpl, ENSMUSG00000064938, Gm29362, Mir3068, Gm47804, ENSMUSG00000077096, Flrt2, Gm47346, Zc3h14, Ttc8, Foxn3, Gm48296, Ttc7b, Gm48585, Tc2n, Gm20702, ENSMUSG00000095174, Mir1936, Ppp4r4,
Serpina3h, Gm47650, Mir3069, Atg2b, Gskip, ENSMUSG00000091762, Gm16085, 4930465M20Rik, Bcl11b, Yy1, Gm34220, Gm27528, ENSMUSG00000097451, ENSMUSG00000099132, Mir494, Mir679, Mir1193, ENSMUSG00000112940, Mok, 4921507G05Rik, Rcor1, Traf3, 2810029C07Rik, Trmt61a, Gm15995,
Gm15996, Tmem179, Nudt14, Tex22, Crip2, Ighd3-2, Ighv14-3, Ighv1-12, Ighv8-6, ENSMUSG00000104452, Zfp386, Vipr2, Gdi2, Akr1e1, ENSMUSG00000094772, Gm47507, Gm28155, Gm48888, Zmynd11, Mtr, Edaradd, Gpr137b-ps, Gm48445, Gm48455, Lyst,
Inhba, Gm47660, Stard3nl, Gm42683, Epdr1, Zkscan3, Nkapl, H2ac14-ps, H2bc14, H4c18, Zfp184, Gm11280, Gm11290, H2bc12, H2ac12, ENSMUSG00000104608, H4c9, Gm48356, Zfp322a, Btn2a2, H3c4, H1f4, ENSMUSG00000104997, H1f2, H2bc3,
H2ac5-ps, H1f1, ENSMUSG00000082558, Scgn, Gm23340, ENSMUSG00000092093, Gm47259, Gm23206, Uqcrfs1, Gm47662, Bphl, Psmg4, Pxdc1, Gm47675, F13a1, Gm29458, Nedd9, ENSMUSG00000114585, Tmem170b, Hivep1, Sirt5, Rnf182, Gm33958, Jarid2, Dtnbp1,
Gm34466, Gm47460, Cap2, ENSMUSG00000114752, Gm48325, Nhlrc1, ENSMUSG00000114681, Gm36346, Ptpdc1, Fbxw17, Nxnl2, ENSMUSG00000091383, ENSMUSG00000106200, Gm32834, Shc3, Diras2, Sfxn1, Gm48623, Faf2, Gprin1, Unc5a, Mxd3, Fam193b, B4galt7, Txndc15,
Klhl3, Idnk, Gm48295, Gm48441, Kif27, ENSMUSG00000114208, Gm34354, Gm46419, ENSMUSG00000076246, Zfp935, Gm47584, Gm47513, Gm46424, Prxl2c, Ptdss1, Mterf3, Zfp708, Gm28557, F630042J09Rik, Zfp459, Zfp874b, Zfp738, Zfp273, Tent4a, Srd5a1,
Nsun2, Med10, Tert, Nkd2, Exoc3, ENSMUSG00000090004, Zfp72, Gm46430, Gpr150, Mctp1, Arrdc3, ENSMUSG00000089827, Tmem161b, A230107N01Rik, Mtx3, Homer1, Jmy, Lhfpl2, Gm48349, Zbed3, F2rl1, F2rl2, Gm48575, Gm48579, Fam169a,
Hexb, Enc1, ENSMUSG00000097932, ENSMUSG00000089488, Zfp366, Marveld2, Rad17, ENSMUSG00000052293, ENSMUSG00000078941, Kdg4, Gm29502, Gm2534, Gm54655, Nln, Sgtb, Adamts6, Cwc27, Srek1ip1, Shisal2b, Gm48684, Gm31452, ENSMUSG00000114307, Gm38397, Setd9-ps, Gm15287,
Gm15325, Gm48879, Slc38a9, Plpp1, Mtrex, Dhx29, Esm1, ENSMUSG00000114715, Gm47776, Parp8, Gm18945, Gm17509, Gm16741, Abhd6, Acox2, Gm11100, Atxn7, Gm47743, Gm8517, Gm47794, Top2b, Gm48163, Gm48321, Gm6773, Gm2237,
Nid2, Kcnk5, Mss51, Ppp3cb, 1810062O18Rik, Pofut4, Zswim8, Samd8, Comtd1, A430057M04Rik, Gm32307, ENSMUSG00000114922, ENSMUSG00000104183, Anxa11, Arf4, ENSMUSG00000090861, Appl1, Selenok, Cacna1d, Prkcd, Itih1, Dnah1, Gm49217, Eaf1, Mettl6,
Hacl1, Btd, Gm49387, Gm23946, Gm24998, Glud1, Shld2, Gm48953, Gm49024, Wapl, ENSMUSG00000115007, Ghitm, Tspan14, Mat1a, ENSMUSG00000089901, Gm49180, Gnpnat1, ENSMUSG00000115209, Gm49123, Gm49124, ENSMUSG00000086124, ENSMUSG00000082475, Gm37257, Wdhd1, Socs4,
Gm49150, Gm49189, Lgals3, Dlgap5, Fbxo34, Gm35166, Ktn1, ENSMUSG00000021846, Gm6498, Otx2os1, Tlr11, ENSMUSG00000115312, Rnase4, Ang, Mettl17, Ndrg2, Gm49258, Trav5-1, Trav13d-3, Trav8d-2, Trav13-5, Traj50, Traj47, Traj45, Traj44,
Traj43, Traj28, Traj27, Psmb5, Slc7a8, ENSMUSG00000093452, Gm23596, Carmil3, Ipo4, 2410022M11Rik, Gja3, Cryl1, Il17d, Lats2, Gm49361, Fgf9, Phf11b, Cdadc1, ENSMUSG00000101797, Sacs, Gm37820, Fam124a, Ints6, Wdfy2, Mir8098,
Neil2, Fam167a, Tdh, Mtmr9, Msra, Ints9, Zfp395, Gulo, ENSMUSG00000057913, Ppp2r2a, Stc1, ENSMUSG00000114833, Tnfrsf10b, Gm4240, Bmp1, Dmtn, Dok2, Gm49293, Cysltr2, Itm2b, 4933402J15Rik, ENSMUSG00000089733, Serp2, ENSMUSG00000093684, Uchl3,
Lmo7, ENSMUSG00000053821, Gm34643, Acod1, Fbxl3, ENSMUSG00000115762, ENSMUSG00000115548, Mir17hg, Mir6391, Gm22379, Gm49768, Farp1, Gm33299, Dock9, Gm9395, Clybl, Gm54621, Capsl, Dnajc21, Brix1, Rad1, 1700047G03Rik, ENSMUSG00000115441, Basp1, Mir7212,
ENSMUSG00000115138, Ank, Otulinl, ENSMUSG00000115641, ENSMUSG00000115161, 9430069I07Rik, Rpl30, ENSMUSG00000115685, Rida, Pop1, Osr2, Cox6c, Fbxo43, Polr2k, ENSMUSG00000115715, Gm34093, Gm10384, Gm16137, Rrm2b, ENSMUSG00000115249, Gm49312, Lrp12, Gm2267, Gm9920, Derl1,
Sack1a, Gm22488, Rnf139, Gm49356, Gm49498, Gm25628, Dnaaf11, Phf20l1, Ndrg1, ENSMUSG00000091412, Peg13, ENSMUSG00000115693, Ptk2, Gm49066, Them6, Lynx1, Rhpn1, BC024139, Parp10, Grina, Hsf1, Bop1, Scrt1, Adck5, Cpsf1,
Foxh1, Slc33a2, Lrrc24, C030006K11Rik, Zfp251, Zfp7, Gm49527, Rbfox2, ENSMUSG00000116413, Gm26329, Sh3bp1, Gm49510, Triobp, Micall1, Pick1, Gm49486, Kdelr3, Cby1, Fam227a, Gm16575, Dnal4, ENSMUSG00000088219, ENSMUSG00000105167, Syngr1, Tab1,
Atf4, Cacna1i, Grap2, Gm49553, Tnrc6b, Slc25a17, L3mbtl2, Septin3, Naga, Gm29019, Rrp7a, Poldip3, Pacsin2, Ttll1, Parvb, Parvg, Atxn10, Cdpf1, Pkdrej, Celsr1, ENSMUSG00000089680, ENSMUSG00000086424, Creld2, Alg12, Klhdc7b,
C230037L18Rik, Slc2a13, Lrrk2, 9430014N10Rik, Tmem117, Ano6, ENSMUSG00000097643, Gm49173, 4833422M21Rik, Gm41392, ENSMUSG00000095638, Rpap3, Vdr, Col2a1, Zfp641, Gm29331, Rnd1, Arf3, Wnt10b, Tuba1a, Gm49450, Nckap5l, Gm49474, ENSMUSG00000084688, Csrnp2,
1110013H19Rik, Bin2, Ankrd33, Krt86, Map3k12, ENSMUSG00000052414, Hoxc10, Zfp385a, Nckap1l, Zfp263, Or2c1, Zfp174, ENSMUSG00000085048, Crebbp, ENSMUSG00000084304, Pam16, Nmral1, Alg1, ENSMUSG00000087168, Mettl22, Carhsp1, Ciita, Gm11172, ENSMUSG00000076258, 4930509G22Rik,
Mir193b, Mpv17l, Pdxdc1, Mir484, Abcc1, Gm18334, Dnm1l, Ppm1f, Gm49595, 2610318N02Rik, Mir301b, Hic2, Gm49573, P2rx6, Lrrc74b, Ess2, 4933432I09Rik, ENSMUSG00000116772, Comt, Txnrd2, Parl, Fam131a, Clcn2, ENSMUSG00000116922, Map3k13,
1300002E11Rik, Gm49607, Tmem41a, Senp2, Etv5, C730014E05Rik, Gm6630, Gm31814, AU015336, Gm32679, Lrrc15, Atp13a3, Fam43a, Gm49757, Gm49756, Acap2, ENSMUSG00000116793, Ncbp2, Ncbp2as2, Pigx, Cep19, Dynlt2b, ENSMUSG00000083903, Lrch3, Umps,
Gm15829, Fam162a, Mix23, Cstdc4, Casr, ENSMUSG00000116945, Iqcb1, Golgb1, Gm49599, Polq, Rabl3, Gtf2e1, Maats1os, Pla1a, Cd80, B4galt4, Gramd1c, Boc, Cd200r4, Cd200, Nectin3, Morc1, Alcam, ENSMUSG00000116919, Nxpe3,
Trmt10c, ENSMUSG00000097896, Dcbld2, ENSMUSG00000086827, Cpox, Or5k8, Gm25986, Zfp654, ENSMUSG00000045178, Gm11146, E330011O21Rik, Cxadr, Btg3, ENSMUSG00000084746, Mrpl39, ENSMUSG00000098604, Gm32865, Hemk2, ENSMUSG00000116536, Sod1, Gm49727, Synj1, A930006K02Rik, Gm49626, Gm49625,
Mir6367, Mrps6, Slc5a3, Gm49711, ENSMUSG00000116964, ENSMUSG00000097139, 1700029J03Rik, Morc3, Chaf1b, ENSMUSG00000116947, Hlcs, Gm15340, Brwd1, ENSMUSG00000117289, Fam3b, A630089N07Rik, Gm41517, Arid1b, Synj2, Gpr31a, Tagap, 1700010I14Rik, Qki, Acat3, Acat2,
Phf10, BC002059, Gm6712, Has1, Zfp160, Zfp677, 9330136K24Rik, Zfp948, Zfp760, Zfp946, Zscan10, Hcfc1r1, Thoc6, Pkmyt1, Prss41, Prss22, Prss27, Kctd5, Pdpk1, Abca3, Abca17, E4f1, Pgp, Npw, Syngr3,
Hs3st6, Nme3, Jpt2, Ube2i, Haghl, Ccdc78, Jmjd8, Stub1, Rhot2, Mettl26, Capn15, 1700022N22Rik, Rab11fip3, Nme4, Pgap6, Axin1, ENSMUSG00000117622, ENSMUSG00000118107, Nudt3, Bltp3a, Gm49874, Rpl10a, Gm49889, Gm49861, ENSMUSG00000066170,
ENSMUSG00000097714, Brpf3, Gm49864, Stk38, Srsf3, Gm16196, BC004004, Gm36199, Rnf8, ENSMUSG00000098374, ENSMUSG00000117376, Gm50017, Gm50250, Gm50244, Gm50249, Rsph1, Ndufv3, Gm38099, ENSMUSG00000013562, Pknox1, ENSMUSG00000093323, Gm50455, U2af1, Wiz, ENSMUSG00000084600,
Zfp763, Zfp563, Zfp81, Zfp101, Myo1f, ENSMUSG00000092602, Tapbp, Gm19412, Pfdn6, Wdr46, H2-K1, Hsd17b8, Gm50335, Btnl2, Prrt1, Atf6b, Zbtb12, Lsm2, ENSMUSG00000073415, D17H6S53E, Gm20522, Ncr3-ps, Mir6973a, Cchcr1, Tcf19,
Mucl3, Vars2, Gtf2h4, ENSMUSG00000092219, 2310061I04Rik, Gm16279, Ppp1r10, Mir1894, ENSMUSG00000092368, ENSMUSG00000092457, Trim39, Trim15, H2-M3, ENSMUSG00000117011, Slc25a27, Cyp39a1, Enpp5, Enpp4, Spats1, Slc35b2, Slc29a1, Gm16172, Mrpl14, Tmem63b, Dlk2,
Abcc10, Zfp318, Slc22a7, Srf, Ptk7, Taf8, Trem2, Gm49893, Gm46574, ENSMUSG00000102212, ENSMUSG00000103753, Efhb, Zfp119a, Mpnd, Tnfaip8l1, Dpp9, Safb2, Safb, Cd70, Nudt12, Pja2, Tmem232, Gm49871, Ankrd12, Mtcl1,
Zbtb14, ENSMUSG00000117069, ENSMUSG00000073374, Myl12a, Gm49909, Lbh, Gm49883, Gm31645, Ttc27, Fam98a, Cebpz, Ndufaf7, Gm37555, Gm49985, Hnrnpll, Galm, Thumpd2, C430042M11Rik, ENSMUSG00000117442, ENSMUSG00000117431, ENSMUSG00000117446, Gm19696, ENSMUSG00000117393, ENSMUSG00000096415, Dync2li1,
Gm49969, Gm49979, Six2, Gm24648, Kcnk12, Gm22542, Gm20939, Gm50024, Gm26682, Mib1, Cables1, ENSMUSG00000097440, ENSMUSG00000117573, Zscan30, ENSMUSG00000095437, Mocos, Fhod3, ENSMUSG00000054745, Tpgs2, AW554918, ENSMUSG00000114511, Ammecr1l, Wdr33, ENSMUSG00000117650, ENSMUSG00000089529,
Gm24432, Brd8, Kif20a, Etf1, ENSMUSG00000088059, Mir1949, ENSMUSG00000104863, Matr3, Dnajc18, Ube2d2a, ENSMUSG00000080529, Pfdn1, E230025N22Rik, Ndufa2, Ik, Gm38225, Pcdha4b, Pcdha4, Pcdhb7, Pcdhb9, Pcdhgb2, Pcdhgc4, Pcdhgc5, Gm38182, Rell2

Transcription factor: Stat3 (signal transducer and activator of transcription 3)
